Organism: Saccharomyces cerevisiae
Source: YeastEnrichr library GO Cellular Component 2018
Set type: genes annotated to a Gene Ontology cellular component

Genes (675):
AAT2, ABD1, ACB1, ACC1, ACE2, ACH1, ACO1, ACO2, ACP1, ACS1, ACS2, ADD66, ADE16, ADE17, ADE5, ADO1, ADR1, AGE2, AGX1, AHP1, AIM39, ALD6, ALG13, ALY1, ALY2,
AOS1, APJ1, APL2, APL6, APM4, AQY2, ARA1, ARC35, ARF1, ARF2, ARF3, ARG1, ARG3, ARG4, ARL1, ARL3, ARO10, ARO2, ART5, ASC1, ASF1, ASN1, ASN2, ATG1, ATG12,
ATG13, ATG16, ATG18, ATG19, ATG2, ATG21, ATG29, ATG3, ATG31, ATG34, ATG4, ATG5, ATG7, ATG8, ATX1, AVO2, AZF1, BCL1, BCY1, BEM4, BET2, BET3, BET4, BIO4, BLM10,
BOL2, BPH1, BRE5, BRO1, BTN2, BUD16, BUD17, BUD32, CAB5, CAC2, CAF130, CAJ1, CAR1, CAR2, CCS1, CCZ1, CDC11, CDC12, CDC16, CDC25, CDC26, CDC3, CDC48, CDC55, CDD1,
CFD1, CHS5, CHS6, CIA1, CIR1, CMR2, COG2, COG4, COG5, COG7, COG8, COX17, COX19, CPR6, CPR7, CSE1, CSE2, CSR1, CSR2, CST6, CTH1, CTK2, CTM1, CUP1-1, CUP1-2,
CWP2, CYR1, DAK1, DAK2, DAL7, DAT1, DDR48, DED81, DET1, DFR1, DJP1, DNM1, DOA4, DOP1, DPS1, DRE2, DRN1, DSL1, DSS4, DUS1, DUS4, EAF5, ECM15, ECM21, ECM34,
EFT1, EFT2, EGH1, EGO4, EMI2, ENO1, ENO2, ENT4, ERG10, ERG12, ESS1, EST3, FAR11, FAR7, FAR8, FAS1, FAS2, FBA1, FBP1, FBP26, FCP1, FDH1, FES1, FKH1, FKH2,
FMO1, FRA1, FRD1, FRQ1, FRS2, FUM1, FUN12, FYV5, GAD1, GAL1, GAL10, GAL3, GBP2, GCD1, GCD11, GCD2, GCD6, GCD7, GCN1, GCN20, GCN3, GCN5, GCS1, GCV2, GCY1,
GDH1, GDH3, GEA2, GET3, GGA1, GIS1, GLK1, GLN3, GLN4, GLR1, GLY1, GND2, GOR1, GPA1, GPA2, GPD1, GPD2, GPM1, GPX1, GRE3, GRH1, GRX2, GRX3, GSH2, GSP1,
GUA1, GUK1, GUS1, GVP36, GYP5, GYP6, GYP7, HBS1, HDA2, HDA3, HEM12, HEM13, HEM2, HES1, HIR2, HMF1, HMO1, HMT1, HRI1, HRR25, HSL7, HSM3, HSP12, HSP150, HSP60,
HSV2, HTS1, HXK1, HXK2, HYR1, IDI1, IDP2, IES1, ILS1, IMH1, IPA1, IPI1, IRA2, IRR1, ISA2, ISM1, JJJ1, KAP104, KAP114, KAP120, KAR4, KES1, KGD1, KIN28, KTI11,
LAM1, LCB5, LDB19, LEU1, LEU2, LHS1, LOG1, LOH1, LOT6, LSB5, LSC1, LSG1, LST4, LST7, LST8, LUC7, MCA1, MCM1, MDH2, MDY2, MED2, MEF1, MEF2, MEH1, MES1,
MET10, MET12, MET13, MEU1, MIP6, MIY2, MIY3, MKK2, MLF3, MLS1, MOD5, MON1, MOT3, MPE1, MPP6, MRS6, MRX18, MSB3, MSL5, MSN2, MSN4, MSO1, MSS1, MSY1, MTD1,
MUK1, MVB12, MVD1, NAR1, NAS2, NAS6, NBP35, NCE101, NCP1, NCS2, NCS6, NEL1, NGK1, NMD3, NMD5, NMT1, NOC4, NPA3, NPR1, NPT1, NPY1, NSG1, NUP133, NUP60, NUP82,
OSH2, OSH3, OSH6, OSH7, OXP1, PAB1, PAH1, PAP2, PAU21, PBI2, PCD1, PCF11, PCK1, PDC1, PDC5, PDC6, PDP3, PDR1, PDR16, PDR17, PDR18, PDS5, PEF1, PES4, PET18,
PEX1, PEX18, PEX19, PEX21, PEX28, PEX5, PEX6, PEX7, PEX9, PFK26, PFK27, PFY1, PGI1, PGK1, PGM1, PGM2, PHO13, PHO2, PHO81, PKH1, PMA1, PNG1, POL31, POP3, POP6,
POP8, PPN1, PPT1, PPX1, PRE2, PRE7, PRM15, PRO1, PRP19, PSK1, PSK2, PSR1, PSR2, PSY3, PTH2, PTI1, PUP1, PYC1, PYC2, RAD23, RAD27, RAD4, RAD53, RAI1, RAP1,
RDI1, REF2, RET2, RFA1, RFC3, RFC4, RGM1, RHB1, RHO3, RIA1, RIB3, RIC1, RIM8, RIO1, RIO2, RIX1, RKI1, RKM3, RKR1, RMD5, RNA1, RNA14, RNP1, RNQ1, RNY1,
ROD1, ROG3, RPC17, RPE1, RPL23B, RPN10, RPN11, RPN14, RPN9, RPP1, RPS18A, RPS18B, RPS1A, RPS1B, RTC1, RTS1, RVS161, RVS167, RXT2, SAH1, SAK1, SAM1, SAM2, SBA1, SCC2,
SCS22, SCY1, SDD2, SDS24, SDS3, SEC14, SEC17, SEC18, SEC2, SEC53, SEC7, SEC9, SEM1, SET2, SFH5, SGF73, SGT2, SHE2, SHP1, SHQ1, SHS1, SIS1, SIW14, SKI7, SKN7,
SKO1, SLT2, SLY1, SMD1, SMN1, SMY2, SNF11, SNF12, SNF4, SNF5, SNF6, SNO1, SNO2, SNO3, SNT1, SNX3, SNX4, SOD1, SOK2, SOL2, SOL4, SPE2, SPO73, SPP1, SPP381,
SPP41, SPR28, SPR3, SPS22, SPT14, SPT2, SPT3, SQT1, SRO7, SRP1, SSA1, SSA2, SSA3, SSA4, SSB1, SSB2, SSE1, SSE2, SSK2, SSL2, SSZ1, STP22, SUA5, SUP35, SUP45,
SUV3, SWA2, SWC5, SWH1, SWI3, SWP82, SWR1, SWS2, SXM1, SYF1, SYF2, TAE1, TAF1, TAF6, TAH18, TAP42, TCA17, TDH1, TDH2, TDH3, TEF1, TEL2, TFB1, TFB5, THI20,
THI21, THI22, THI3, THI4, THI6, TIP1, TIP20, TIP41, TIS11, TKL1, TKL2, TMA19, TMA20, TMA46, TMT1, TOF1, TOS6, TPI1, TPK2, TRM732, TRM82, TRR1, TRS31, TRS33, TRS85,
TRX1, TRX2, TSA1, TSA2, TSC11, TYS1, UBC1, UBC7, UBP15, UBP3, UFD1, UGA1, URA3, URA8, URH1, URM1, VAC8, VAS1, VEL1, VID24, VIP1, VMS1, VPS1, VPS20, VPS24,
VPS25, VPS28, VPS30, VPS33, VPS34, VPS45, VPS5, VPS51, VPS52, VPS53, VPS74, VPS75, VPS9, VTS1, WTM2, YAP1802, YAT2, YCL002C, YCR043C, YDJ1, YDL009C, YDL022C-A, YDL124W, YFL068W, YGL108C,
YGL185C, YHB1, YHR033W, YHR131C, YIG1, YJL068C, YJR096W, YKL069W, YKT6, YLR345W, YML131W, YNG2, YNK1, YOR283W, YOR302W, YPK1, YPL113C, YPP1, YPR1, YPR159C-A, YPT6, YRB2, YSC84, YTA7, YTH1

Gene list: cytosol (GO:0005829)
